GO term: short-term memory
Species: Sus scrofa
Database: Gene Ontology annotations
Description: The memory process that deals with the storage, retrieval and modification of information received a short time (up to about 30 minutes) ago. This type of memory is typically dependent on direct, transient effects of second messenger activation.
Identifier: GO:0007614
Parent terms: is a memory
Aspect: biological process
Evidence codes: IEA electronic annotation

Genes annotated directly (3):
- CUX2 (cut like homeobox 2): involved in, IEA
- MDK (midkine): involved in, IEA
- NPAS4 (neuronal PAS domain protein 4): involved in, IEA
